# nuclear export signal receptor activity

Organism: Homo sapiens
Source: miEAA, miRPathDB GO Molecular function mature

microRNAs (1):
hsa-miR-193b-3p
